Organism: Homo sapiens
Source: ChEA3 tissue library, other lower GI
Content: genes co-expressed with the factor in samples of this tissue

Co-expressed genes (300):
KLHL11, ZMYM4, AHCTF1, ARID2, EPC2, MSH6, DICER1, ICE1, ERCC6, FER, TRAPPC11, STAG1, KLHL15, EIF4G2, ZFX, DYRK1A, USP37, RLIM, SCAF8, LRP6, ATP7A, ZZZ3, ZNF518B, RBM12, MLLT10,
HECTD1, ZNF780A, ATF7IP, RLF, KDM6A, MED13, TOPBP1, UBR3, RFX7, LATS1, ZFYVE9, ZNF644, RAPGEF2, ZNF776, CLASP2, NUP133, ZNF638, POU2F1, RP11-536C10.3, QSER1, RAB3GAP2, MED23, REPS1, UBE3A, CAMSAP2,
ZFP28, ZNF594, SMAD4, ARHGAP5, EXOC2, MIB1, ANAPC1, MALT1, DMXL1, MAML2, CAND1, SEC24B, ASH1L, FBXL4, NCBP1, ZNF484, ANKRD17, NHLRC2, SENP1, RNF169, USP34, KIDINS220, ZNF780B, CLOCK, DYNC2H1,
ZNF12, NIN, UTP25, NCOA2, MGA, ZNF148, SP3, TRIP12, CEP170, BMPR2, ZBTB37, MEX3C, PPIP5K2, HACD3, HACE1, ADGRL3, ADNP, WNK3, HEATR1, DNM3, WWC2, BLTP1, ZNF17, ZNF462, RICTOR,
RTTN, XPO4, URI1, ZNF286A, RC3H1, TASOR2, MATR3, RPS6KC1, WDR7, CUL3, ATF2, EPHA6, RALGAPA1, IPO11, USP25, CHM, USP24, AMER1, PDS5A, ZNF507, ANKRD50, AQR, PIAS2, RASA1, BRAF,
ATG2B, KLF12, ZFR, ZBED6, MAP3K7, ZBTB39, CSDE1, NUP205, SOS1, FBXO38, NF1, TPR, TET2, BRWD1, HBS1L, EMSY, CEP192, CCDC88A, PIK3C3, REST, POLA1, RIF1, LIN54, FRS2, PRKCI,
UBE4A, ATE1, BLTP3B, RYK, TET1, ZFP62, SMARCAD1, SNX13, PHF20L1, GTF3C4, POLR1B, ZNF304, ZC3H11A, SP4, MKLN1, CDC23, PHF3, PIK3R4, RPRD1A, PTPN13, CDK14, TRIM33, SMCHD1, SBNO1, MPDZ,
RELCH, PIK3CA, KDM5B, PTPN4, CPLANE1, ZNF805, MRTFB, WDR41, RANBP2, N4BP2, BRWD3, ZDBF2, PGAP1, MRPS30, CSRNP3, DOP1A, BMPR1A, WAPL, ZSCAN26, ZMYM2, RAB22A, TRMT5, GPATCH2L, KNTC1, HAUS6,
ASF1A, CDC42BPA, UBA2, CKAP5, TPP2, OPA1, ZNF81, LTN1, TMED8, ZNF227, SMAD5, ZBTB44, WDR36, RAPGEF6, CDK13, RBM12B, TOGARAM1, DCLRE1A, DIP2B, FBXW11, PCM1, KPNA4, RBL1, ZNF45, SOS2,
NCKAP1, CHD1, ZW10, PCNX4, CLASP1, RNF38, LNPEP, IPO5, UBR1, TENT2, PIK3C2A, SMARCA5, RBM27, FBXO30, TRIP11, UHRF2, TNKS, GMPS, RP11-797J4.1, DZIP3, DIS3, ZC3H11D, TTL, CHML, ZNF207,
RABEP1, BICRAL, EIF4B, SNX25, PPP6R3, MLH3, ZBTB11, ZNF678, BRD10, BTRC, AKAP11, ACAP2, ZYG11B, FOXJ3, LNPK, HNRNPLL, XRCC5, RAB11FIP1P1, RB1CC1, MAP4K3, RCOR1, SKIC3, STAG2, SHISA9, AKT3,
DDHD1, PPM1D, TTC3, AFF4, PLEKHA8, ZNF782, RC3H2, DNAJC13, ZNF420, NRAS, VPS54, ARHGAP19, RO60, GTF2I, MAP2K4, TAS2R15P, PHC3, NLGN1, ALG10B, ARIH1, ZNF451, CCDC6, POGK, CDC73, HIVEP1

Transcription factor: ZNF134 (zinc finger protein 134)
